Gemignani syndrome
Homo sapiens, Enrichr library Rare Diseases AutoRIF ARCHS4 Predictions

Set type: genes associated with a disease
Resource: https://amp.pharm.mssm.edu/geneshot/

Genes (200):
PRMT2IP, SHMT1, PTPN6, STXBP2, OSCAR, ARAP1, COTL1, RIN3, SLC22A1, IL10RA, GPSM3, NCF1, SLC12A9, IRF5, LRG1, CARMIL2, ZAP70, CTDSP1, PTAFR, TAP1, SUN2, ARHGEF18, LFNG, PMPCAP1, CYTH1,
CSF2RB, SECTM1, CYTH4, ABTB1, NFAM1, AXIN1, TGFB1, MYO9B, IKZF1, HCK, WAS, SYMPK, THEMIS2, PIK3R5, TYK2, FMNL1, NCF1C, DPP3, DHX34, HRH2, MYO1G, CYP4F2, RHBDF2, GATAD2A, ARRB2,
ATG16L2, RELB, MOB3A, ZDHHC18, TNFRSF14, LRCH4, NOP53, ARHGEF1, ARHGAP27, ADAM8, ALDH16A1, LMF2, ADGRE5, VSIR, LILRB3, LTB4R, SPINT2, TMC8, ARHGAP4, DENND1C, MGAT1, LCP1, FGD3, UNC13D, NBEAL2,
CORO1A, PPP6R1, TMEM259, ADCY7, CCDC88B, OGFR, TCIRG1, PRKD2, IL17RA, RGS14, FPR1, LGALS9, CLN6, CYBC1, LAPTM5, XXBAC-BPG246D15.9, LIG1, GMIP, CYP2C18, SPI1, ITGAX, GRK6, PRKCD, SIPA1, IMPDH1,
IRF3, UBALD2, LSP1, LRRC25, CYP2C9, SMAP2, ARHGAP45, TYMP, IL6R, CFP, SEPTIN9, APOBR, PARVG, ITGAL, NDOR1, AP5B1, TRIM25, PIK3CD, NCF1B, HLA-C, RASGRP4, WDR81, IRF9, NADK, SBNO2,
SELENOO, GRK2, GNAI2, HCLS1, TMEM250, HLA-A, BCL3, SELPLG, RASAL3, PHRF1, DNM2, RNF166, SIGLEC14, ITGB2, ARHGAP9, TNFRSF1B, SHKBP1, SH3BP1, OTC, GAK, PSTPIP1, DENND4B, MVP, TMC6, AKNA,
FGR, MAP3K11, HLA-E, CSK, VASP, MYD88, NUP210, KLF13, CSNK1G2, LILRA6, RPS6KA1, RXRA, NLRC5, CDC42SE1, RAC2, FAM53B, CYBA, MED25, MAN2B1, ATP2A3, TRAPPC14, ARHGAP30, RPUSD1, GIMAP1-GIMAP5, RBM22P2,
STAT6, PLCB2, FAM86KP, RHOG, GOLM2, PARP10, CYP4F3, GDPGP1, CXCR1, ELF4, IKBKB, EFHD2, DPEP2, PSD4, DCAF15, PPP1R18, ICAM3, NCF4, TTC31, F9, MCM5, XPO6, MYO1F, UNC93B1, TRABD
